# response to stress

Organism: Candidozyma auris
Source: Gene Ontology annotations
Aspect: biological process
Evidence codes: IEA electronic annotation

Any process that results in a change in state or activity of a cell or an organism (in terms of movement, secretion, enzyme production, gene expression, etc.) as a result of a disturbance in organismal or cellular homeostasis, usually, but not necessarily, exogenous (e.g. temperature, humidity, ionizing radiation).

Genes annotated directly: acts upstream of or within, IEA (12):
- CJI97_000083
- CJI97_002105
- CJI97_002462
- CJI97_002601
- CJI97_002823
- CJI97_003466
- CJI97_003467
- CJI97_004544
- CJI97_004545
- CJI97_004925
- CJI97_005002
- CJI97_005101

Further genes annotated to more specific terms (225):
B9J08_000046 B9J08_000109 B9J08_000113 B9J08_000162 B9J08_000255 B9J08_000353 B9J08_000355 B9J08_000412 B9J08_000418 B9J08_000437 B9J08_000442 B9J08_000473 B9J08_000480 B9J08_000528 B9J08_000543 B9J08_000573 B9J08_000639 B9J08_000645 B9J08_000654 B9J08_000658 B9J08_000741 B9J08_000790 B9J08_000822 B9J08_000880 B9J08_000904
B9J08_000907 B9J08_000922 B9J08_000961 B9J08_001075 B9J08_001090 B9J08_001105 B9J08_001109 B9J08_001159 B9J08_001183 B9J08_001209 B9J08_001220 B9J08_001227 B9J08_001258 B9J08_001355 B9J08_001501 B9J08_001580 B9J08_001611 B9J08_001693 B9J08_001791 B9J08_001800 B9J08_001814 B9J08_001824 B9J08_001825 B9J08_001868 B9J08_001960
B9J08_002023 B9J08_002025 B9J08_002051 B9J08_002059 B9J08_002060 B9J08_002072 B9J08_002103 B9J08_002124 B9J08_002143 B9J08_002146 B9J08_002160 B9J08_002197 B9J08_002298 B9J08_002322 B9J08_002366 B9J08_002385 B9J08_002415 B9J08_002497 B9J08_002569 B9J08_002571 B9J08_002647 B9J08_002657 B9J08_002675 B9J08_002691 B9J08_002701
B9J08_002724 B9J08_002736 B9J08_002749 B9J08_002752 B9J08_002785 B9J08_002792 B9J08_002819 B9J08_002845 B9J08_002875 B9J08_002890 B9J08_002920 B9J08_002972 B9J08_003077 B9J08_003145 B9J08_003228 B9J08_003272 B9J08_003281 B9J08_003338 B9J08_003368 B9J08_003442 B9J08_003454 B9J08_003457 B9J08_003535 B9J08_003574 B9J08_003586
B9J08_003589 B9J08_003611 B9J08_003689 B9J08_003721 B9J08_003732 B9J08_003740 B9J08_003761 B9J08_003814 B9J08_003819 B9J08_003855 B9J08_003862 B9J08_003869 B9J08_003938 B9J08_003966 B9J08_004044 B9J08_004166 B9J08_004253 B9J08_004262 B9J08_004265 B9J08_004301 B9J08_004307 B9J08_004363 B9J08_004369 B9J08_004463 B9J08_004518
B9J08_004568 B9J08_004596 B9J08_004642 B9J08_004726 B9J08_004736 B9J08_004917 B9J08_004998 B9J08_005009 B9J08_005013 B9J08_005058 B9J08_005065 B9J08_005074 B9J08_005102 B9J08_005144 B9J08_005163 B9J08_005216 B9J08_005241 B9J08_005256 B9J08_005291 B9J08_005368 B9J08_005411 B9J08_005412 B9J08_005418 B9J08_005458 B9J08_005496
B9J08_005515 BCY1 CJI97_000052 CJI97_000099 CJI97_000412 CJI97_000447 CJI97_000516 CJI97_000656 CJI97_000922 CJI97_000980 CJI97_001261 CJI97_001370 CJI97_001386 CJI97_001397 CJI97_001447 CJI97_001498 CJI97_001516 CJI97_001530 CJI97_001841 CJI97_001911 CJI97_002113 CJI97_002115 CJI97_002214 CJI97_002221 CJI97_002242
CJI97_002456 CJI97_002475 CJI97_002660 CJI97_002724 CJI97_002806 CJI97_002901 CJI97_002932 CJI97_002946 CJI97_003055 CJI97_003084 CJI97_003175 CJI97_003260 CJI97_003516 CJI97_003528 CJI97_003531 CJI97_003611 CJI97_003659 CJI97_004230 CJI97_004316 CJI97_004328 CJI97_004369 CJI97_004488 CJI97_004489 CJI97_004509 CJI97_004596
CJI97_004661 CJI97_004744 CJI97_004884 CJI97_005001 CJI97_005136 CJI97_005149 CJI97_005197 CJI97_005338 CJI97_005375 CJI97_005394 CJI97_005440 CJI97_005459 CJI97_005481 CJI97_005494 CJI97_005578 CYR1 HSP104 MEC1 MEC3 PDE2 RAD18 RAD23 RAD51 RAD52 RTT109

Identifier: GO:0006950
Parent terms: is a response to stimulus
Child terms with annotated genes: response to osmotic stress (7); response to oxidative stress (28); response to sterol depletion (9); response to heat (2); negative regulation of translational initiation in response to stress (3); cellular response to stress (212); response to topologically incorrect protein (9); response to starvation (9); response to nitrosative stress (2); stress response to metal ion (3)
